skeletal muscle fibrosis
Mus musculus, Mouse Genome Informatics, Mammalian Phenotype annotations of single-gene genotypes

formation of fibrous tissue within skeletal muscle as a result of repair or a reactive process

Identifier: MP:0009419
Parent terms: is a abnormal skeletal muscle morphology
Child terms with annotated genes: skeletal muscle interstitial fibrosis (7); skeletal muscle endomysial fibrosis (9)

Genes whose perturbation gives this phenotype (17):
- Barx2 (BarH-like homeobox 2): Barx2<tm1Rsd>/Barx2<tm1Rsd> PMID:22076929
- Cebpb (CCAAT/enhancer binding protein beta): Cebpb<tm3Nerl>/Cebpb<tm3Nerl> PMID:19805133
- Cryab (crystallin, alpha B): Cryab<tm1.1Ady>/Cryab<tm1.1Ady> PMID:21445271; Cryab<tm1.1Ady>/Cryab<+> PMID:21445271
- Dmd (dystrophin, muscular dystrophy): Dmd<mdx>/Dmd<mdx> PMID:6583703; Dmd<mdx>/Y PMID:6583703; Dmd<mdx>/Y PMID:21893021; 15 more
- Dnajb4 (DnaJ heat shock protein family (Hsp40) member B4): Dnajb4<em1Sngi>/Dnajb4<+> PMID:36512060; Dnajb4<em2Sngi>/Dnajb4<em2Sngi> PMID:36512060
- Dysf (dysferlin): Dysf<tm1Kcam>/Dysf<tm1Kcam> PMID:21060153; Dysf<tm1.1Mdcb>/Dysf<tm1.1Mdcb> PMID:30292141
- Fkrp (fukutin related protein): Fkrp<tm1Itl>/Fkrp<tm1Itl> PMID:20675713; Fkrp<tm1.1Pg>/Fkrp<tm1.1Pg> PMID:26574668
- Ifng (interferon gamma): Ifng<tm1Ts>/Ifng<tm1Ts> PMID:18353892
- Lmna (lamin A): Lmna<tm1Gbon>/Lmna<tm1Gbon> PMID:15548545
- Mmp14 (matrix metallopeptidase 14 (membrane-inserted)): Mmp14<tm1Hbh>/Mmp14<tm1Hbh> PMID:10520996
- Mustn1 (musculoskeletal, embryonic nuclear protein 1): Mustn1<tm1d(EUCOMM)Wtsi>/Mustn1<tm1d(EUCOMM)Wtsi> PMID:38458566
- Myf5 (myogenic factor 5): Myf5<tm2Tajb>/Myf5<tm2Tajb> PMID:17961534
- Pax7 (paired box 7): Pax7<tm1.2Fan>/Pax7<tm1.2Fan> PMID:19554048
- Sgca (sarcoglycan, alpha (dystrophin-associated glycoprotein)): Sgca<tm2Kcam>/Sgca<tm2Kcam> PMID:28797108
- Sgcd (sarcoglycan, delta (dystrophin-associated glycoprotein)): Sgcd<tm1Mcn>/Sgcd<tm1Mcn> PMID:28797108
- Stim1 (stromal interaction molecule 1): Stim1<tm3Ics>/Stim1<+> PMID:30576443
- Zfp106 (zinc finger protein 106): Zfp106<tm1a(KOMP)Wtsi>/Zfp106<tm1a(KOMP)Wtsi> PMID:26604141

Further genes annotated to more specific terms (11):
Col6a1, Col6a3, Des, Gt(ROSA)26Sor, Ighmbp2, Lama2, Large1, Mbnl2, Sgcg, Syt7, Vcp
